Organism: Homo sapiens
Source: Gene Ontology annotations
Aspect: molecular function
Evidence codes: IBA biological aspect of ancestor; IDA direct assay; IEA electronic annotation

Genes annotated directly (11):
- DHX37 (DEAH-box helicase 37): enables, IDA PMID:30582406
- ISG20 (interferon stimulated exonuclease gene 20): enables, IDA PMID:16514659
- NHP2 (NHP2 ribonucleoprotein): enables, IEA
- PDCD11 (programmed cell death 11): enables, IBA
- PRKDC (protein kinase, DNA-activated, catalytic subunit): enables, IDA PMID:32103174
- RRP9 (ribosomal RNA processing 9, U3 small nucleolar RNA binding protein): contributes to, IDA PMID:9418896 | enables, IDA PMID:26867678; IEA; IBA
- SNU13 (small nuclear ribonucleoprotein 13): enables, IDA PMID:11081632
- TBL3 (transducin beta like 3): enables, IBA
- UTP25 (UTP25 small subunit processome component): enables, IEA; IBA
- UTP6 (UTP6 small subunit processome component): enables, IBA
- XRCC5 (X-ray repair cross complementing 5): enables, IDA PMID:32103174

GO term: U3 snoRNA binding
Binding to a U3 small nucleolar RNA.
Identifier: GO:0034511
Parent terms: is a snoRNA binding
